cardiac muscle hypertrophy in response to stress
Gallus gallus, Gene Ontology annotations

The physiological enlargement or overgrowth of all or part of the heart muscle due to an increase in size (not length) of individual cardiac muscle fibers, without cell division, as a result of a disturbance in organismal or cellular homeostasis.

Identifier: GO:0014898
Parent terms: is a muscle hypertrophy in response to stress; is a cardiac muscle hypertrophy; is a cardiac muscle adaptation
Aspect: biological process
Evidence codes: IEA electronic annotation

Genes annotated directly (1):
- TCAP (titin-cap): involved in, IEA
